Organism: Homo sapiens
Source: RegNetwork

Targets (3):
- CD40 (CD40 molecule)
- VEGFA (vascular endothelial growth factor A)
- TICAM1 (TIR domain containing adaptor molecule 1)

Regulator: TRAF6 (TNF receptor associated factor 6)
